# sphingomyelin phosphodiesterase activity

Organism: Schizosaccharomyces pombe
Source: Gene Ontology annotations
Aspect: molecular function
Evidence codes: IEA electronic annotation

Catalysis of the reaction: H2O + sphingomyelin = ceramide + choline phosphate + H+.

Genes annotated directly (1):
- css1 (inositol phosphosphingolipid phospholipase C Css1): enables, IEA

Identifier: GO:0004767
Synonyms: sphingomyelinase activity
Parent terms: is a phosphoric diester hydrolase activity; is a sphingophospholipase activity
